nuclear envelope lumen
Saccharomyces cerevisiae S288C, Gene Ontology annotations

The region between the two lipid bilayers of the nuclear envelope; 20-40 nm wide.

Identifier: GO:0005641
Synonyms: nuclear intermembrane space; perinuclear space
Parent terms: is a organelle envelope lumen; part of nuclear envelope
Aspect: cellular component
Evidence codes: IDA direct assay

Genes annotated directly (5):
- GAL83 (Gal83p): located in, IDA PMID:17237508
- MIG1 (transcription factor MIG1): located in, IDA PMID:17237508
- POM152 (Pom152p): located in, IDA PMID:9988776
- SNF1 (AMP-activated serine/threonine-protein kinase catalytic subunit SNF1): located in, IDA PMID:17237508
- SNF4 (AMP-activated serine/threonine-protein kinase regulatory subunit SNF4): located in, IDA PMID:17237508
